Organism: Homo sapiens
Source: Harmonizome dataset Roadmap Epigenomics Histone Modification Site Profiles
Set type: histone modification site profile
Association: gene-histone modification site profile associations by modification of histone near gene in cell or tissue
Measurement: histone DNA-binding by ChIP-seq

Genes (122):
- ACTN2 (actinin alpha 2)
- AKAP19 (A-kinase anchoring protein 19)
- ANKRD34C (ankyrin repeat domain 34C)
- ARHGAP6 (Rho GTPase activating protein 6)
- ASZ1 (ankyrin repeat, SAM and basic leucine zipper domain containing 1)
- ATP6AP2 (ATPase H+ transporting accessory protein 2)
- BCOR (BCL6 corepressor)
- BOLL (boule RNA binding protein)
- C15orf32 (chromosome 15 putative open reading frame 32)
- C19orf81 (chromosome 19 open reading frame 81)
- CDYL (chromodomain Y like)
- CSN1S2AP (casein alpha s2 like A, pseudogene)
- CUL4B (cullin 4B)
- CXCL14 (C-X-C motif chemokine ligand 14)
- DBX1 (developing brain homeobox 1)
- DCAF4L2 (DDB1 and CUL4 associated factor 4 like 2)
- DCAF8L1 (DDB1 and CUL4 associated factor 8 like 1)
- DDI1 (DDI proteasomal shuttling factor 1)
- DNAAF6 (dynein axonemal assembly factor 6)
- DOCK2 (dedicator of cytokinesis 2)
- DRD2 (dopamine receptor D2)
- FBLL1 (fibrillarin like rRNA 2'-O-methyltransferase 1)
- FOXG1 (forkhead box G1)
- G6PD (glucose-6-phosphate dehydrogenase)
- GABRG2 (gamma-aminobutyric acid type A receptor subunit gamma2)
- GJD2 (gap junction protein delta 2)
- GNL3L (G protein nucleolar 3 like)
- GPR101 (G protein-coupled receptor 101)
- GPR50 (G protein-coupled receptor 50)
- GPR78 (G protein-coupled receptor 78)
- GRIPAP1 (GRIP1 associated protein 1)
- H3C12 (H3 clustered histone 12)
- H3C8 (H3 clustered histone 8)
- H4C6 (H4 clustered histone 6)
- HDGFL1 (HDGF like 1)
- HSP90AA4P (heat shock protein 90 alpha family class A member 4, pseudogene)
- HYDIN (HYDIN axonemal central pair apparatus protein)
- IL36B (interleukin 36 beta)
- KIR3DL3 (killer cell immunoglobulin like receptor, three Ig domains and long cytoplasmic tail 3)
- KRT38 (keratin 38)
- KRTAP1-1 (keratin associated protein 1-1)
- KRTAP19-2 (keratin associated protein 19-2)
- KRTAP2-2 (keratin associated protein 2-2)
- LINC00308 (long independently transcribed non-coding RNA 308)
- LINC02393 (long independently transcribed non-coding RNA 2393)
- LOC100288814
- LOC100506384
- LOC200726
- LOC285593
- LOC286083 (uncharacterized LOC286083)
- LOC400940 (uncharacterized LOC400940)
- LOC648987
- MAGEA11 (MAGE family member A11)
- MAGEB18 (MAGE family member B18)
- MAP7D2 (MAP7 domain containing 2)
- MBNL3 (muscleblind like splicing regulator 3)
- MED12 (mediator complex subunit 12)
- MEIOC (meiosis specific with coiled-coil domain)
- MIR127 (microRNA 127)
- MIR3690 (microRNA 3690)
- MIR4255 (microRNA 4255)
- MIR4675 (microRNA 4675)
- MIR487B (microRNA 487b)
- MIR516B2 (microRNA 516b-2)
- MIR622 (microRNA 622)
- MYF5 (myogenic factor 5)
- NDUFA1 (NADH:ubiquinone oxidoreductase subunit A1)
- NOS3 (nitric oxide synthase 3)
- OGT (O-linked N-acetylglucosamine (GlcNAc) transferase)
- OR10A4 (olfactory receptor family 10 subfamily A member 4)
- OR10H3 (olfactory receptor family 10 subfamily H member 3)
- OR10H4 (olfactory receptor family 10 subfamily H member 4)
- OR1M1 (olfactory receptor family 1 subfamily M member 1)
- OR4E2 (olfactory receptor family 4 subfamily E member 2)
- OR4K14 (olfactory receptor family 4 subfamily K member 14)
- OR5J2 (olfactory receptor family 5 subfamily J member 2)
- OR7A10 (olfactory receptor family 7 subfamily A member 10)
- OTUD6A (OTU deubiquitinase 6A)
- PAEP (progestagen associated endometrial protein)
- PCDHGC4 (protocadherin gamma subfamily C, 4)
- PIGA (phosphatidylinositol glycan anchor biosynthesis class A)
- PLD4 (phospholipase D family member 4)
- POM121L12 (POM121 transmembrane nucleoporin like 12)
- POU3F4 (POU class 3 homeobox 4)
- PQBP1 (polyglutamine binding protein 1)
- PTCHD1 (patched domain containing 1)
- PYGO1 (pygopus family PHD finger 1)
- RACGAP1P1 (Rac GTPase activating protein 1 pseudogene 1)
- RBM44 (RNA binding motif protein 44)
- RIMBP2 (RIMS binding protein 2)
- RNF113A (ring finger protein 113A)
- ROCK1P1 (Rho associated coiled-coil containing protein kinase 1 pseudogene 1)
- RPA4 (replication protein A4)
- RPL10 (ribosomal protein L10)
- RPL36A (ribosomal protein L36a)
- RPL36A-HNRNPH2 (RPL36A-HNRNPH2 readthrough)
- S100A7A (S100 calcium binding protein A7A)
- SBF1P1 (SET binding factor 1 pseudogene 1)
- SIRPB1 (signal regulatory protein beta 1)
- SLC35A2 (solute carrier family 35 member A2)
- SNORD116-29 (small nucleolar RNA, C/D box 116-29)
- SNX16 (sorting nexin 16)
- SPACA7 (sperm acrosome associated 7)
- TAF9B (TATA-box binding protein associated factor 9b)
- TBX22 (T-box transcription factor 22)
- TDRD6 (tudor domain containing 6)
- TEX11 (testis expressed 11)
- THOC2 (THO complex subunit 2)
- TKTL1 (transketolase like 1)
- TNFSF11 (TNF superfamily member 11)
- TRIM59 (tripartite motif containing 59)
- VWC2L (von Willebrand factor C domain containing 2 like)
- WDR44 (WD repeat domain 44)
- ZBTB20-AS1 (ZBTB20 antisense RNA 1)
- ZIC1 (Zic family zinc finger 1)
- ZNF699 (zinc finger protein 699)
- ZNF71 (zinc finger protein 71)
- ZNF711 (ZFX family zinc finger ZNF711)
- ZNF75D (zinc finger protein 75D)
- ZNF788P (zinc finger family member 788, pseudogene)
- ZSCAN12P1 (zinc finger and SCAN domain containing 12 pseudogene 1)
- ZSCAN23 (zinc finger and SCAN domain containing 23)

Set: H3K9me3_Adult Liver
